MED30 (mediator complex subunit 30)
Homo sapiens, ChIP-Atlas target genes

Method: ChIP-seq peaks within 1 kb of the transcription start site, averaged over public experiments; at most 1,000 genes are listed

Genes ranked by mean peak score (10):
- RGPD2 (RANBP2 like and GRIP domain containing 2)
- RGPD1 (RANBP2 like and GRIP domain containing 1)
- MTRNR2L2 (MT-RNR2 like 2 (pseudogene))
- MTRNR2L8 (MT-RNR2 like 8 (pseudogene))
- CCNT1 (cyclin T1)
- MTRNR2L9 (MT-RNR2 like 9 (pseudogene))
- MTRNR2L10 (MT-RNR2 like 10 (pseudogene))
- EEF1A1 (eukaryotic translation elongation factor 1 alpha 1)
- KMT2C (lysine methyltransferase 2C)
- PGK1 (phosphoglycerate kinase 1)
